GO term: positive regulation of T-helper 17 cell differentiation
Species: Canis lupus familiaris
Database: Gene Ontology annotations
Description: Any process that activates or increases the frequency, rate or extent of T-helper 17 cell differentiation.
Identifier: GO:2000321
Parent terms: is a positive regulation of immune effector process; is a positive regulation of T-helper cell differentiation; is a positive regulation of T-helper 17 type immune response; is a regulation of T-helper 17 cell differentiation
Regulates: positively regulates T-helper 17 cell differentiation
Child terms with annotated genes: positive regulation of T-helper 17 cell lineage commitment (3)
Aspect: biological process
Evidence codes: IEA electronic annotation

Genes annotated directly (2):
- NFKBIZ (NFKB inhibitor zeta): involved in, IEA
- MALT1 (MALT1 paracaspase): involved in, IEA

Further genes annotated to more specific terms (3):
EP300 IL23A BRD2
